ZNF383 (zinc finger protein 383)
Homo sapiens, ChEA3, ARCHS4 co-expression library

Content: the 300 genes whose expression follows the factor's most closely across public RNA-seq samples

Co-expressed genes (300):
CA5A, LRRC57, FAM221A, SLC35E3, ZBTB8B, NPFFR1, RPS6KA5, TSLIG3C, ZNF556, ZNF793, BCAS4, ZBTB8A, AP4S1, TCF23, TLCD2, ZNF713, CCDC122, MPV17L, PKD1L2, ZNF506, WTIP, NMNAT1, TRIM73, MCF2L2, C5AR2,
KIR3DX1, TRIM72, GTF2IRD2, ZNF891, ZNF554, HCAR1, CATSPERG, TCEANC2, GEMIN6, ZNF774, MORN3, TMEM192, CYSLTR1, ACOT11, TMEM212, METTL21A, ACBD7, HNRNPA1P54, ZNF26, HERC2P8, TMEM266, OLA1P3, HERC2P5, CYB5R5, OR7D2,
ZNF445, PCDHA4, ZNF716, SH2D3A, HELB, WDPCP, ZNF431, ZNF8, FAM228B, ZNF70, SLC25A16, OPA3, SPIRE2, RILPL1, KCNJ14, CNKSR3, PCDHB1, ZNF850, PPP5D1P, PRDM5, ADAMTSL3, CCDC125, ATP1A4, GABPB2, ZNF674,
DAPK2, ZNF382, ZNF665, PSPN, SHISA9, KIF6, TSPAN10, SLC9A4, MRPS17P1, CFAP69, CLN3, GALR1, ZNF101, F2RL3, HINFP, PGBD4, HTN1, PDE4C, MTO1, DMAC2L, ASB3, TCAF2, RASGRP3, ORC4, ABCA9,
HEMK1, C2CD3, ZNF785, XKR9, METTL8, TOGARAM2, IZUMO2, XPNPEP3, NUGGC, SCLY, FAM227A, VTI1A, SPATA6L, TERB1, METTL2B, TTC7B, P2RX5-TAX1BP3, SCAND2P, CNR2, ZBTB25, MGAT4C, CFAP74, GNRHR2, GK5, CLN5,
MOGAT3, SLC26A8, ZNF320, RBM22P2, ADGRD2, RDH13, NMTRS-TGA3-1, IGHD1-1, IGHD1-14, IGHD1-20, IGHD1-26, IGHD1-7, IGHD1OR15-1A, IGHD1OR15-1B, IGHD2-21, IGHD4-11, IGHD4-17, IGHD4-23, IGHD4-4, IGHD4OR15-4A, IGHD4OR15-4B, IGHD5-12, IGHD5-18, IGHD5-24, IGHD5-5,
IGHD5OR15-5A, IGHD5OR15-5B, IGHD6-13, IGHD6-19, IGHD6-25, IGHD6-6, IGHD7-27, IGHVIII-22-2, TRBD1, TRDD1, TRDD2, TRDD3, EFCAB12, ELOCP4, TRIM60P10Y, WHAMMP3, MTND3P3, MYLK3, AP1M1, PEX26, IGHD3OR15-3A, IGHD3OR15-3B, AGO3, OPHN1, TSPY21P,
YWHAEP2, ELOCP13, KRTAP5-14P, ASPA, TMEM105, FRK, PDZD7, MPLKIP, CA5B, U2AF2, ODF2L, TSPY16P, ZNF37BP, ZDHHC24, RHBG, SPRYD4, TAF8, ABCC9, ELOCP9, IGHD2OR15-2A, IGHD2OR15-2B, ZNF829, GTF2IP7, RPAP2, ZNF969P,
INO80C, FOXL2NB, PXMP4, GANAB, CYP27C1, SLC14A2, LINC02210, CDY8P, INTU, RPP14, FBXO48, CCDC30, OPRD1, SLC25A45, ZKSCAN3, DAND5, USP8, ZNF562, ZNF273, CFAP54, TMEM213, GPN2, RAD51D, SLC27A5, PCDHGA6,
MTND3P20, ZNF726, ZNF844, CYP20A1, PLA2G4C, SLFN12L, USHBP1, PCSK7, WFDC1, CFAP92, ORAI2, CCNB3P1, IDO2, KCTD19, CEACAM22P, RNFT2, SLC36A2, ELOCP10, ELOCP34, PDCD6IPP2, RILPL2, GAPDHP2, PTGES3L, KCNE4, LRRC74B,
UBXN2A, GAPDHP15, HYKK, FAM177A1, POLR2J3, NOS1, OLA1P2, PDE11A, TMED10P2, SCIMP, ATP9B, NEK5, SULT1B1, TMEM182, STPG1, ZNF557, GAPDHP67, ZNF519, TMED10P1, PRR19, FBXL20, IGKV2D-36, LRRC36, LRRC59, KIAA1328,
GAPDHP73, FSIP2, MIPOL1, PAAF1, SLC52A1, EIF4G1, OR7E94P, PLEKHD1, DISP2, PCBD2, MTFMT, KIAA2012, GPR82, TRAF7, GAPDHP39, SFXN2, TPH2, CRIPTOP1, KCNV1, LYPD5, CDKL5, KLHL33, IHO1, PROSER3, SLC60A2
